# daf-3 (Smad protein daf-3)

Organism: Caenorhabditis elegans
Source: TFLink, small-scale evidence

Targets (1):
- myo-2 (Myosin-2): inferred by curator [ORegAnno]; PMID 9834189, 26578589
